# increased mortality induced by ionizing radiation

Organism: Mus musculus
Source: Mouse Genome Informatics, Mammalian Phenotype annotations of single-gene genotypes

greater sensitivity to doses of ionizing radiation that include ultraviolet light, X-rays, or gamma rays, resulting in death

Genes whose perturbation gives this phenotype (19):
- Bid (BH3 interacting domain death agonist): Bid<tm1.1Atgr>/Bid<tm1.1Atgr> PMID:22446738
- Brca2 (breast cancer 2, early onset): Brca2<tm1Kamc>/Brca2<tm1Kamc> PMID:16859999; Brca2<tm2.1Sks>/Brca2<tm1Brd> PMID:35365640
- Erc1 (ELKS/RAB6-interacting/CAST family member 1): Erc1<Gt(RRF343)Byg>/Erc1<+> PMID:20932476
- Jam2 (junction adhesion molecule 2): Jam2<tm1.2Rha>/Jam2<tm1.2Rha> PMID:21868569
- Kitl (kit ligand): Kitl<tm1Pbes>/Kitl<tm1Pbes> PMID:9751763
- Mdc1 (mediator of DNA damage checkpoint 1): Mdc1<Gt(OST441263)Lex>/Mdc1<Gt(OST441263)Lex> PMID:16427009
- Mdm2 (MDM2 proto-oncogene): Mdm2<tm1Glo>/Mdm2<+> PMID:17526734
- Mdm4 (MDM4 regulator of p53): Mdm4<tm1Glo>/Mdm4<+> PMID:17526734; Mdm4<tm1Glo>/Mdm4<+> PMID:21730132
- Nos2 (nitric oxide synthase 2, inducible): Nos2<tm1Lau>/Nos2<tm1Lau> PMID:15546953
- Parp1 (poly (ADP-ribose) polymerase family, member 1): Parp1<tm1Jmdm>/Parp1<tm1Jmdm> PMID:21270334
- Prap1 (proline-rich acidic protein 1): Prap1<tm1Lex>/Prap1<tm1Lex> PMID:32629119
- Prkdc (protein kinase, DNA activated, catalytic polypeptide): Prkdc<tm1.1Bpcc>/Prkdc<tm1.1Bpcc> PMID:21482716
- Ptch1 (patched 1): Ptch1<tm1Zim>/Ptch1<+> PMID:12386820
- Rassf1 (Ras association (RalGDS/AF-6) domain family member 1): Rassf1<tm1.2Brd>/Rassf1<tm1.2Brd> PMID:16135822
- Rnf126 (ring finger protein 126): Rnf126<tm1.1Bcgen>/Rnf126<tm1.1Bcgen> PMID:36563124
- Scai (suppressor of cancer cell invasion): Scai<tm1b(EUCOMM)Hmgu>/Scai<tm1b(EUCOMM)Hmgu> PMID:27820601
- Spindoc (spindlin interactor and repressor of chromatin binding): Spindoc<em1Mtb>/Spindoc<em1Mtb> PMID:34737271; Spindoc<em2Mtb>/Spindoc<em2Mtb> PMID:34737271
- Trp53 (transformation related protein 53): Trp53<tm2Wahl>/Trp53<tm2Wahl> PMID:21724834
- Trp53bp1 (transformation related protein 53 binding protein 1): Trp53bp1<tm1Jc>/Trp53bp1<tm1Jc> PMID:12640136

Further genes annotated to more specific terms (31):
- Abraxas1 (BRCA1 A complex subunit)
- Ang (angiogenin, ribonuclease, RNase A family, 5)
- Atm (ataxia telangiectasia mutated)
- Brca1 (breast cancer 1, early onset)
- Ccng1 (cyclin G1)
- Cops6 (COP9 signalosome subunit 6)
- Ddx39b (DEAD box helicase 39b)
- Ewsr1 (Ewing sarcoma breakpoint region 1)
- Fus (fused in sarcoma)
- Gpx4 (glutathione peroxidase 4)
- H2ax (H2A.X variant histone)
- Hmgn1 (high mobility group nucleosomal binding domain 1)
- Ing1 (inhibitor of growth family, member 1)
- Kcnj8 (potassium inwardly-rectifying channel, subfamily J, member 8)
- Kmt2e (lysine (K)-specific methyltransferase 2E)
- Mcph1 (microcephaly, primary autosomal recessive 1)
- Mre11a (MRE11A homolog A, double strand break repair nuclease)
- Mus81 (MUS81 structure-specific endonuclease subunit)
- Nabp2 (nucleic acid binding protein 2)
- Nbn (nibrin)
- Ociad1 (OCIA domain containing 1)
- Parg (poly (ADP-ribose) glycohydrolase)
- Parp2 (poly (ADP-ribose) polymerase family, member 2)
- Paxx (non-homologous end joining factor)
- Per2 (period circadian clock 2)
- Rbm38 (RNA binding motif protein 38)
- Rnf8 (ring finger protein 8)
- Rpl27a (ribosomal protein L27A)
- Snai2 (snail family zinc finger 2)
- Uimc1 (ubiquitin interaction motif containing 1)
- Usp1 (ubiquitin specific peptidase 1)

Identifier: MP:0003992
Parent terms: is a abnormal mortality induced by ionizing radiation
Child terms with annotated genes: increased mortality induced by gamma-irradiation (36)
